photoperiodism
Macaca mulatta, Gene Ontology annotations

Any process that results in a change in state or activity of an organism (in terms of movement, secretion, enzyme production, gene expression, etc.) as a result of detection of, or exposure to, a period of light or dark of a given length, measured relative to a particular duration known as the 'critical day length'. The critical day length varies between species.

Identifier: GO:0009648
Synonyms: response to day length; response to night length; response to photoperiod
Parent terms: is a response to light stimulus
Child terms with annotated genes: entrainment of circadian clock by photoperiod (17)
Aspect: biological process
Evidence codes: IBA biological aspect of ancestor; IEA electronic annotation

Genes annotated directly (2):
- AANAT (aralkylamine N-acetyltransferase): involved in, IBA
- U2AF1L4 (U2 small nuclear RNA auxiliary factor 1 like 4): involved in, IEA

Further genes annotated to more specific terms (17):
ATOH7, CRTC1, CRY1, CRY2, FBXL21, FBXL3, ID2, OPN5, PDE6B, PER1, PER2, PER3, PML, PPP1CA, SIK1, TP53, USP2
